# PMC4808020-oncotarget-07-0593-s003.xls-U373 Vs NHA Up-Reg-GeneSymbol

Organism: Homo sapiens
Source: Enrichr library Rummagene signatures
Set type: gene sets mined from supplementary tables of open-access papers
Resource: https://rummagene.com/

Labelled up (267):
TFRC, HSPH1, RRM2, GINS2, GPM6A, KRT81, CHN1, S100A2, CFI, CTSL, SLC25A5, COA4, RPS21, PSMC2, SHCBP1, PIR, INSIG1, ANXA1, NDUFB2, MAGEA6, PBK, RB1CC1, TOX3, CTSH, MAGEA2,
MRPS33, PMAIP1, EBP, REEP5, PSMB3, CHIC2, CBR1, ZWILCH, KIF14, CCNB1, CENPU, ZWINT, CCT6A, TOP2A, RDX, HACD2, HEY1, AKR1B10, TK1, HPRT1, HMMR, SERINC5, IGSF3, FDFT1, LYPD1,
RAD51AP1, TRPS1, SPP1, ACP6, PPP1CB, NDC80, ABHD3, EIF2S3, UBE2S, GPM6B, HSPB8, PMP22, AKR1C4, NRCAM, FOXG1, TUBG1, SCHIP1, ATP6V1F, TTF2, CKS1B, CNR1, NRIP1, PLEKHB1, EIF2S3B, SYPL1,
PLSCR1, KIF2C, TACC3, LYPLA1, IL18, BTBD3, REPIN1, FANCI, AKR1C1, HSPD1, TPD52, FEN1, NQO1, MX2, DDX39A, DHFR, SLC25A13, EFHD2, RNASEH2A, RFC2, HDAC1, TTC19, IFIT1, SMC4, BIRC5,
PRPS2, ECT2, FGF13, MAGEA4, MCM3, RFC4, PSMB8, NES, MAGEA12, PFKFB3, BARD1, EZH2, SERPINE2, TPX2, HS3ST3A1, PPT1, ADORA2B, CDKN3, CEP55, DHFR2, GEM, DYNC1I1, HAT1, SUZ12, LAMP2,
MREG, HOXB7, ACD, S100B, DCK, PEG10, PLP2, ADRM1, ATP1A1, NIBAN1, CD9, RRAGD, TTK, VLDLR, CDC6, FAM111A, NUSAP1, ARL4A, AURKB, MRPL33, DCXR, DRC9, ALDH1A3, ATAD2, UPP1,
AKR1B15, PCLAF, KCTD12, CUL1, DKK1, DBF4, CTSV, CKLF, PTPRZ1, IL13RA2, SCD, ASPM, DEK, MAGEA8, S100A6, UBE2C, RPA1, BCAS2, SPAG5, AKR1C3, SLIT2, MAGEA9, NEDD9, MAGEA2B, KIF18B,
PLAAT3, KRT15, TOB1, HJURP, NCAPG, NDP, GCLM, TRIP13, MAGEA11, MAD2L1, MCM7, CHCHD3, TMEM97, MAGEA1, IL7R, BHLHE40, LGALS3BP, GGH, CRYAB, BUB1B, DTL, TKT, CKB, LY96, BCAP31,
SPC25, KIF4A, MX1, LMO3, CDK5, TMX1, MAGEA3, LYSET, SSX2IP, MCM6, LRP8, GUSB, EPHA3, KHDRBS3, RPA3, ITGB3BP, PIPOX, AMPD1, CDC20, FAM3C, PIMREG, PAQR3, HMGB2, SRPX, MAGEA10,
GMNN, SNX10, HSPE1, IFIT1B, SOX9, CYC1, SNX7, AKR1C2, GINS1, DUT, CCNE2, PLPP2, GPNMB, CCNB2, EDNRB, NIPSNAP2, POPDC3, NCAPG2, FABP7, IDH3A, SNRPA1, NIPA2, DHCR24, NEU1, USP1,
KIF23, CDK1, KIF11, ISG15, IRAK1, SCRG1, KIF4B, CD70, MELK, RACGAP1, PODXL, SGCE, MCM2, PTHLH, RBBP7, PRC1, MAGEA9B

Study: PMC4808020
